# TG(22:4(7Z,10Z,13Z,16Z)/20:5(5Z,8Z,11Z,14Z,17Z)/22:5(7Z,10Z,13Z,16Z,19Z))

Organism: Homo sapiens
Source: Harmonizome dataset HMDB Metabolites of Enzymes
Set type: metabolite
Association: protein-metabolite associations by manual literature curation
Measurement: association by literature curation

Genes (34):
- APOA1 (apolipoprotein A1)
- APOA4 (apolipoprotein A4)
- APOA5 (apolipoprotein A5)
- APOB (apolipoprotein B)
- APOC3 (apolipoprotein C3)
- APOE (apolipoprotein E)
- CD36 (CD36 molecule (CD36 blood group))
- CEL (carboxyl ester lipase)
- CES1 (carboxylesterase 1)
- CETP (cholesteryl ester transfer protein)
- CPT1A (carnitine palmitoyltransferase 1A)
- CPT1B (carnitine palmitoyltransferase 1B)
- CPT2 (carnitine palmitoyltransferase 2)
- DGAT1 (diacylglycerol O-acyltransferase 1)
- DGAT2 (diacylglycerol O-acyltransferase 2)
- LIPA (lipase A, lysosomal acid type)
- LIPC (lipase C, hepatic type)
- LIPE (lipase E, hormone sensitive type)
- LIPF (lipase F, gastric type)
- LIPG (lipase G, endothelial type)
- LPL (lipoprotein lipase)
- MGLL (monoglyceride lipase)
- MOGAT1 (monoacylglycerol O-acyltransferase 1)
- MOGAT2 (monoacylglycerol O-acyltransferase 2)
- MOGAT3 (monoacylglycerol O-acyltransferase 3)
- MTTP (microsomal triglyceride transfer protein)
- P4HB (prolyl 4-hydroxylase subunit beta)
- PLB1 (phospholipase B1)
- PNLIP (pancreatic lipase)
- PNLIPRP1 (pancreatic lipase related protein 1)
- PNLIPRP2 (pancreatic lipase related protein 2 (gene/pseudogene))
- PNPLA3 (patatin like domain 3, 1-acylglycerol-3-phosphate O-acyltransferase)
- PNPLA4 (patatin like domain 4, phospholipase and triacylglycerol lipase)
- SLC27A1 (solute carrier family 27 member 1)

Link: http://www.hmdb.ca/metabolites/HMDB54880
